PA2G4 (proliferation-associated 2G4)
Homo sapiens, ChEA3 tissue library, pancreas

Content: genes co-expressed with the factor in samples of this tissue

Co-expressed genes (300):
TUBA1C, NCAPH, BYSL, CDC20, PLK1, MCM2, SUV39H1, EIF5A, MYBL2, TK1, CENPO, SRM, CDCA5, TRAIP, POLA2, KIFC1, RNASEH2A, ATIC, TUBA1B, HASPIN, H2AX, KIF2C, ORC1, MRTO4, POC1A,
CDCA8, PRMT5, FANCG, RAD54L, SNRPB, MRPL37, TRIP13, IPO4, CTPS1, HNRNPAB, RACGAP1, CDCA4, CCNE1, GEMIN4, PSRC1, CDC25A, KIF22, ESPL1, AURKB, POLDIP2, RRS1, TYMS, UCK2, ERAL1, RAD51,
TWNK, ALYREF, CENPA, PHF19, PRELID1, SPAG5, DPH2, SSRP1, FEN1, BIRC5, RNF26, ADISSP, MCM4, AURKA, TUBB4B, MRPL12, TIMELESS, CDC45, WRAP53, PTDSS1, TUBG1, RRP9, NUP93, USP39, HMBS,
BANF1, GTSE1, FANCE, RUVBL2, PSMD2, MCM3, ZWINT, CFL1, NCAPD3, CCT3, TROAP, KIF20A, CCNF, PPP2R5D, CENPM, DSCC1, TEAD4, ACOT7, STIP1, ABCF2, PPP1CA, PPM1G, PSMD13, DTYMK, E2F8,
BCL2L12, UTP4, RFC2, RUVBL1, UNG, CDT1, RPL8, KIF4A, DTL, TEDC2, NAT10, FOSL1, AIMP2, SIGMAR1, CCT5, CYC1, EIF6, AUNIP, URB2, GINS1, E2F1, MCM7, PRC1, SH2D5, MCTS2,
MTHFD1, OSR2, KIF23, UBE2C, HJURP, MCM10, APEX2, NOLC1, MRGBP, POP1, NOB1, RFC5, TACC3, HROB, MRPS12, NAA10, LAS1L, IMP4, KIF24, SAE1, PUF60, AHCY, LRRC46, INCENP, FAM53A,
PIMREG, IRAK1, MELK, PSMC3, SHCBP1, TPX2, WDR46, MCM5, U2AF2, BUB1B, CKAP2L, RFWD3, ARMC6, TICRR, DCPS, EXO1, SLC35F2, FJX1, NABP2, ERFE, CENPH, DAMA-236L13.20, NCAPG2, DKC1, CDK4,
PCOLCE2, DSN1, POLD2, HDGF, NCAPD2, CSTF2, CCDC86, PFN1, TOMM40, NSUN2, CDCA7L, IFRD2, PES1, SPC24, CCT7, PDCD2L, SAC3D1, HOXB7, MTFR2, PRIM2, LMNB2, DDIAS, ZIC2, BUB1, EME1,
WDR4, CCNA2, NSDHL, ZIC5, CDCA3, SARS2, RUMY1, EMD, CCNB1, GRHPR, NLE1, CABYR, ATP5F1B, DLX2, NCAPG, HSF2BP, FASTKD4, CIP2A, POLE3, TCOF1, MCIDAS, GSS, EPOP, CDC25C, SPDL1,
ADORA2B, TUBB, VARS1, MRPL11, ALKBH2, CENPI, POLE4, FOXM1, DCLRE1B, ADRM1, PPIF, DPP3, DHFR, WDR5, BRME1, MRPS2, IDH3B, ELK1, ENTR1, PLK4, STOML2, MTA2, CSNK2B, ERCC6L, TOE1,
NUP188, DPF1, DLK2, SF3B4, WDR62, HYAL3, SMYD5, TP53, CEP72, UHRF1, ARHGAP11A, NDC80, C19orf48P, TUFM, UBE2T, ELAC2, PSMD8, PPIH, PHB1, PGAM1, PRIM1, NUSAP1, RCC1, FBXO5, RPUSD4,
FANCI, ENO1, POLR1E, RITA1, ATP5MC1P4, ALG3, RACK1, KIF11, SACK1D, TCF19, EIF3B, CENPN, RHEBL1, DEPDC1, RUMY4, KIF18A, SGO1, CEP55, CIT, MRPL4, TSR1, NOC2L, CHEK1, CKAP2, CDCA7
